microRNA set: intracellular distribution of mitochondria (GO:0048312)
Species: Mus musculus
Database: miEAA, GO Annotations indirect mature

microRNAs (48):
mmu-miR-741-3p, mmu-miR-24-3p, mmu-miR-3067-5p, mmu-miR-1247-5p, mmu-miR-34b-5p, mmu-miR-466l-5p, mmu-miR-1906, mmu-miR-292a-5p, mmu-miR-15a-5p, mmu-miR-466i-3p, mmu-miR-9-5p, mmu-miR-181a-5p, mmu-miR-7b-5p, mmu-miR-10b-5p, mmu-miR-466d-5p, mmu-miR-290a-5p, mmu-miR-881-3p, mmu-miR-335-3p, mmu-miR-339-5p, mmu-miR-1903, mmu-miR-467g, mmu-miR-466o-3p, mmu-miR-706, mmu-miR-205-5p, mmu-miR-466k,
mmu-miR-26a-5p, mmu-miR-329-3p, mmu-miR-136-5p, mmu-miR-466d-3p, mmu-miR-340-5p, mmu-miR-132-3p, mmu-miR-10a-5p, mmu-miR-297b-3p, mmu-miR-466e-3p, mmu-miR-5119, mmu-miR-17-5p, mmu-miR-186-5p, mmu-miR-669m-3p, mmu-miR-466a-3p, mmu-miR-466i-5p, mmu-miR-875-5p, mmu-miR-466m-3p, mmu-miR-155-5p, mmu-miR-5113, mmu-miR-466n-3p, mmu-miR-452-3p, mmu-miR-362-3p, mmu-miR-1191a
